# Fanconi anemia complementation group Q

Organism: Rattus norvegicus
Source: Rat Genome Database disease ontology annotations
Evidence codes: ISO sequence orthology

A Fanconi anemia that has material basis in compound heterozygous mutation in the ERCC4 gene on chromosome 16p13.

Genes annotated directly (1):
- Ercc4 (ERCC excision repair 4, endonuclease catalytic subunit): ISO from OMIM; ISO from ClinVar PMID:17183314

Identifier: DOID:0111093
Synonyms: FANCQ
Parent terms: is a autosomal recessive disease; is a Fanconi anemia
